# glycine import across plasma membrane

Organism: Mus musculus
Source: Gene Ontology annotations
Aspect: biological process
Evidence codes: IBA biological aspect of ancestor; IDA direct assay; IEA electronic annotation; IMP mutant phenotype; ISO sequence orthology

The directed movement of glycine from outside of a cell, across the plasma membrane and into the cytosol.

Genes annotated directly (6):
- Slc6a9 (solute carrier family 6 (neurotransmitter transporter, glycine), member 9): involved in, IMP (part of erythrocyte development; occurs in erythroid progenitor cell; part of positive regulation of heme biosynthetic process) PMID:28495915; IBA; ISO; IEA
- Slc6a20a (solute carrier family 6 (neurotransmitter transporter), member 20A): involved in, IDA PMID:33428810; IBA; ISO
- Slc6a14 (solute carrier family 6 (neurotransmitter transporter), member 14): involved in, IBA
- Slc6a7 (solute carrier family 6 (neurotransmitter transporter, L-proline), member 7): involved in, IBA
- Slc6a20b (solute carrier family 6 (neurotransmitter transporter), member 20B): involved in, IBA; ISO
- Slc6a5 (solute carrier family 6 (neurotransmitter transporter, glycine), member 5): involved in, IBA; ISO

Identifier: GO:1903804
Synonyms: glycine import into cell
Parent terms: is a glycine transport; is a amino acid import across plasma membrane; is a carboxylic acid transmembrane transport
